Organism: Homo sapiens
Source: Harmonizome dataset DisGeNET Gene-Disease Associations
Set type: disease
Association: gene-disease associations curated from genetic association studies
Measurement: genetic association by data aggregation from genome-wide association and other genetic association studies

Genes (33):
- CD8A (CD8 subunit alpha)
- CXCL1 (C-X-C motif chemokine ligand 1)
- CXCL2 (C-X-C motif chemokine ligand 2)
- CXCL8 (C-X-C motif chemokine ligand 8)
- CYP1A1 (cytochrome P450 family 1 subfamily A member 1)
- CYP1A2 (cytochrome P450 family 1 subfamily A member 2)
- DSP (desmoplakin)
- EEFSEC (eukaryotic elongation factor, selenocysteine-tRNA specific)
- ELN (elastin)
- EPHX1 (epoxide hydrolase 1)
- EPX (eosinophil peroxidase)
- FAM13A (family with sequence similarity 13 member A)
- FOXO3 (forkhead box O3)
- HDAC2 (histone deacetylase 2)
- HMOX1 (heme oxygenase 1)
- HTR2A (5-hydroxytryptamine receptor 2A)
- IL6 (interleukin 6)
- KLF5 (KLF transcription factor 5)
- MMP1 (matrix metallopeptidase 1)
- MMP14 (matrix metallopeptidase 14)
- MMP9 (matrix metallopeptidase 9)
- MTCL1 (microtubule crosslinking factor 1)
- NOS2 (nitric oxide synthase 2)
- NOS3 (nitric oxide synthase 3)
- RAPGEF3 (Rap guanine nucleotide exchange factor 3)
- SERPINA1 (serpin family A member 1)
- SFTPD (surfactant protein D)
- SOD3 (superoxide dismutase 3)
- TGFB1 (transforming growth factor beta 1)
- TNF (tumor necrosis factor)
- TNNT2 (troponin T2, cardiac type)
- TP53 (tumor protein p53)
- TRPV4 (transient receptor potential cation channel subfamily V member 4)

Gene set: Chronic Airflow Obstruction
Link: https://www.disgenet.org/browser/0/1/0/C1527303
